Relations of Homo sapiens LENEP in MSigDB transcription factor motif sets, through Pathway Commons

LENEP has its expression controlled by HSF1; JUN; LEF1; NFE2; PAX4.